# PMC11732233-mmc1.pdf-151-VDR_VDR

Organism: Homo sapiens
Source: Harmonizome dataset Rummagene Transcription Factor Associations 2026
Set type: transcription factor
Association: gene-transcription factor associations from automated text-mining of biomedical literature
Measurement: association by text-mining

Genes (43):
TXNDC9, TTC28, KLHL28, EIF4G2, RAPGEF3, TBCC, TGS1, DMXL2, KRR1, CRX, SH3GLB1, GIP, NADK, PLPPR2, METTL5, ATP6V1C1, PPP2R5E, ZNF148, MYBPC1, FOCAD, PSMB4, MED13L, CCIN, PDE4D, CA1,
STAM2, TCEA1, DCLK1, CHMP1B, TRIM68, NXN, PLEKHM2, PAIP1, FKBP3, DOHH, CETN1, MMS19, UBE2Q1, UNC119, SRPRA, PQBP1, DCTN5, RNF6

Study: PMC11732233
